neuroblastoma
Homo sapiens, Harmonizome dataset Phosphosite Textmining Biological Term Annotations

A neuroblastic tumor characterized by the presence of neuroblastic cells, the absence of ganglion cells, and the absence of a prominent Schwannian stroma formation.. A common neoplasm of early childhood arising from neural crest cells in the sympathetic nervous system, and characterized by diverse clinical behavior, ranging from spontaneous remission to rapid metastatic progression and death. This tumor is the most common intraabdominal malignancy of childhood, but it may also arise from thorax, neck, or rarely occur in the central nervous system. Histologic features include uniform round cells with hyperchromatic nuclei arranged in nests and separated by fibrovascular septa. Neuroblastomas may be associated with the opsoclonus-myoclonus syndrome. (From DeVita et al., Cancer: Principles and Practice of Oncology, 5th ed, pp2099-2101; Curr Opin Oncol 1998 Jan;10(1):43-51)|A common neoplasm of early childhood arising from neural crest cells in the sympathetic nervous system, and characterized by diverse clinical behavior, ranging from spontaneous remission to rapid metastatic progression and death. This tumor is the most common intraabdominal malignancy of childhood, but it may also arise from thorax, neck, or rarely occur in the central nervous system. Histologic features include uniform round cells with hyperchromatic nuclei arranged in nests and separated by fibrovascular septa. Neuroblastomas may be associated with the opsoclonus-myoclonus syndrome (MeSH). (Experimental Factor Ontology, EFO_0000621)

Set type: biological term
Association: protein-biological term associations by occurrence of biological term in abstracts of publications describing phosphosite on protein
Measurement: association by text-mining

Genes (108):
- PJA2 (praja ring finger ubiquitin ligase 2)
- TMPO (thymopoietin)
- TUBB3 (tubulin beta 3 class III)
- WWOX (WW domain containing oxidoreductase)
- NR4A2 (nuclear receptor subfamily 4 group A member 2)
- DRD1 (dopamine receptor D1)
- CDK1 (cyclin dependent kinase 1)
- LIFR (LIF receptor subunit alpha)
- GSK3B (glycogen synthase kinase 3 beta)
- SRC (SRC proto-oncogene, non-receptor tyrosine kinase)
- NCAM1 (neural cell adhesion molecule 1)
- TSC2 (TSC complex subunit 2)
- H3C1 (H3 clustered histone 1)
- MAPK14 (mitogen-activated protein kinase 14)
- FOXO1 (forkhead box O1)
- APP (amyloid beta precursor protein)
- STAT3 (signal transducer and activator of transcription 3)
- MAPK3 (mitogen-activated protein kinase 3)
- CACNA1C (calcium voltage-gated channel subunit alpha1 C)
- NME3 (NME/NM23 nucleoside diphosphate kinase 3)
- CCNE1 (cyclin E1)
- NME1 (NME/NM23 nucleoside diphosphate kinase 1)
- PPP2CA (protein phosphatase 2 catalytic subunit alpha)
- SNCA (synuclein alpha)
- CAMK2B (calcium/calmodulin dependent protein kinase II beta)
- PPP1R1B (protein phosphatase 1 regulatory inhibitor subunit 1B)
- NTRK2 (neurotrophic receptor tyrosine kinase 2)
- DPYSL2 (dihydropyrimidinase like 2)
- PRKN (parkin RBR E3 ubiquitin protein ligase)
- DLGAP1 (DLG associated protein 1)
- NOS1 (nitric oxide synthase 1)
- CREB1 (cAMP responsive element binding protein 1)
- CASK (calcium/calmodulin dependent serine protein kinase)
- RPS6KB1 (ribosomal protein S6 kinase B1)
- DNM1L (dynamin 1L)
- PTK2 (protein tyrosine kinase 2)
- MARK2 (microtubule affinity regulating kinase 2)
- NACC1 (nucleus accumbens associated 1)
- TCF3 (transcription factor 3)
- KSR2 (kinase suppressor of ras 2)
- OPRM1 (opioid receptor mu 1)
- ACLY (ATP citrate lyase)
- L1CAM (L1 cell adhesion molecule)
- SPTBN1 (spectrin beta, non-erythrocytic 1)
- NTRK1 (neurotrophic receptor tyrosine kinase 1)
- PDPK1 (3-phosphoinositide dependent protein kinase 1)
- BRAF (B-Raf proto-oncogene, serine/threonine kinase)
- EMD (emerin)
- AKT1 (AKT serine/threonine kinase 1)
- RAPGEF1 (Rap guanine nucleotide exchange factor 1)
- DPYSL3 (dihydropyrimidinase like 3)
- CHAT (choline O-acetyltransferase)
- PAK5 (p21 (RAC1) activated kinase 5)
- CSNK1E (casein kinase 1 epsilon)
- CHRNA7 (cholinergic receptor nicotinic alpha 7 subunit)
- SHC1 (SHC adaptor protein 1)
- IQGAP1 (IQ motif containing GTPase activating protein 1)
- RET (ret proto-oncogene)
- CFL1 (cofilin 1)
- CHEK1 (checkpoint kinase 1)
- RGS10 (regulator of G protein signaling 10)
- GJA1 (gap junction protein alpha 1)
- ATM (ATM serine/threonine kinase)
- MAPK1 (mitogen-activated protein kinase 1)
- IL6ST (interleukin 6 cytokine family signal transducer)
- KCNIP3 (potassium voltage-gated channel interacting protein 3)
- TP53 (tumor protein p53)
- CAMK2A (calcium/calmodulin dependent protein kinase II alpha)
- SLITRK1 (SLIT and NTRK like family member 1)
- MYL12B (myosin light chain 12B)
- RB1 (RB transcriptional corepressor 1)
- MDM4 (MDM4 regulator of p53)
- ARHGAP35 (Rho GTPase activating protein 35)
- MYCN (MYCN proto-oncogene, bHLH transcription factor)
- HTR1A (5-hydroxytryptamine receptor 1A)
- CDKN1B (cyclin dependent kinase inhibitor 1B)
- LIMK1 (LIM domain kinase 1)
- RACK1 (receptor for activated C kinase 1)
- ESR1 (estrogen receptor 1)
- PTEN (phosphatase and tensin homolog)
- GSK3A (glycogen synthase kinase 3 alpha)
- NFKBIA (NFKB inhibitor alpha)
- CHEK2 (checkpoint kinase 2)
- OPRD1 (opioid receptor delta 1)
- FLRT1 (fibronectin leucine rich transmembrane protein 1)
- AATF (apoptosis antagonizing transcription factor)
- RAF1 (Raf-1 proto-oncogene, serine/threonine kinase)
- FOXO3 (forkhead box O3)
- MAPT (microtubule associated protein tau)
- RPS6 (ribosomal protein S6)
- VIM (vimentin)
- NFASC (neurofascin)
- EGFR (epidermal growth factor receptor)
- TRIO (trio Rho guanine nucleotide exchange factor)
- FLNA (filamin A)
- H2AX (H2A.X variant histone)
- PRKCD (protein kinase C delta)
- BAD (BCL2 associated agonist of cell death)
- JUN (Jun proto-oncogene, AP-1 transcription factor subunit)
- CDK16 (cyclin dependent kinase 16)
- TH (tyrosine hydroxylase)
- GRIK1 (glutamate ionotropic receptor kainate type subunit 1)
- GAP43 (growth associated protein 43)
- MAPK8 (mitogen-activated protein kinase 8)
- SRR (serine racemase)
- HSPB6 (heat shock protein family B (small) member 6)
- KCNA2 (potassium voltage-gated channel subfamily A member 2)
- POU4F1 (POU class 4 homeobox 1)
